microRNA set: Nucleocytoplasmic transport
Species: Mus musculus
Database: miEAA, KEGG mature

microRNAs (161):
mmu-miR-17-5p, mmu-miR-26a-5p, mmu-miR-582-5p, mmu-miR-410-3p, mmu-miR-3097-5p, mmu-miR-1964-5p, mmu-miR-466i-3p, mmu-miR-292a-5p, mmu-miR-3065-5p, mmu-miR-344d-3p, mmu-miR-497a-5p, mmu-miR-687, mmu-miR-10a-5p, mmu-miR-425-5p, mmu-miR-713, mmu-miR-501-5p, mmu-miR-3110-5p, mmu-miR-496a-3p, mmu-miR-741-3p, mmu-miR-181a-5p, mmu-miR-140-5p, mmu-miR-669b-5p, mmu-miR-3070-3p, mmu-miR-5135, mmu-miR-329-3p,
mmu-miR-297a-5p, mmu-miR-432, mmu-miR-683, mmu-miR-7b-5p, mmu-miR-712-5p, mmu-miR-223-3p, mmu-miR-126a-5p, mmu-miR-1906, mmu-miR-760-5p, mmu-miR-27b-3p, mmu-miR-3103-3p, mmu-miR-466q, mmu-miR-582-3p, mmu-miR-717, mmu-miR-1298-5p, mmu-miR-1896, mmu-miR-124-3p, mmu-miR-182-5p, mmu-miR-3475-3p, mmu-miR-98-5p, mmu-miR-876-3p, mmu-let-7b-5p, mmu-miR-3106-5p, mmu-let-7c-5p, mmu-miR-136-5p,
mmu-miR-451a, mmu-miR-344-3p, mmu-miR-3470a, mmu-let-7i-5p, mmu-miR-129-5p, mmu-let-7f-5p, mmu-miR-190a-5p, mmu-miR-374b-5p, mmu-miR-9-5p, mmu-miR-3087-3p, mmu-miR-1928, mmu-miR-340-5p, mmu-miR-5110, mmu-miR-1199-5p, mmu-miR-30e-5p, mmu-miR-19b-3p, mmu-miR-665-3p, mmu-miR-743b-5p, mmu-miR-669c-3p, mmu-miR-290a-5p, mmu-let-7d-5p, mmu-miR-301b-3p, mmu-miR-1195, mmu-miR-195a-5p, mmu-miR-24-3p,
mmu-miR-876-5p, mmu-miR-3060-3p, mmu-miR-344e-3p, mmu-miR-16-5p, mmu-miR-382-5p, mmu-miR-706, mmu-miR-221-3p, mmu-miR-335-5p, mmu-miR-883b-5p, mmu-miR-495-3p, mmu-miR-322-5p, mmu-miR-1192, mmu-miR-3473a, mmu-miR-671-5p, mmu-miR-125b-5p, mmu-miR-15a-5p, mmu-miR-762, mmu-miR-590-3p, mmu-miR-186-5p, mmu-miR-1929-5p, mmu-miR-361-5p, mmu-miR-3084-3p, mmu-miR-5114, mmu-miR-742-3p, mmu-miR-1194,
mmu-miR-1907, mmu-miR-541-5p, mmu-miR-339-5p, mmu-miR-674-5p, mmu-miR-129-1-3p, mmu-miR-3105-5p, mmu-miR-544-5p, mmu-let-7g-5p, mmu-miR-362-5p, mmu-miR-546, mmu-miR-5125, mmu-miR-26b-5p, mmu-miR-3098-3p, mmu-miR-15b-5p, mmu-miR-467f, mmu-let-7a-5p, mmu-miR-10b-5p, mmu-miR-103-3p, mmu-miR-3089-5p, mmu-miR-369-3p, mmu-miR-96-5p, mmu-miR-466f-3p, mmu-miR-324-3p, mmu-miR-3097-3p, mmu-miR-344c-3p,
mmu-miR-34b-5p, mmu-miR-149-5p, mmu-miR-3082-5p, mmu-miR-3473c, mmu-miR-509-5p, mmu-miR-362-3p, mmu-miR-3473d, mmu-miR-107-3p, mmu-miR-511-3p, mmu-miR-882, mmu-miR-5133, mmu-miR-139-5p, mmu-miR-1927, mmu-miR-1961, mmu-miR-3070-2-3p, mmu-miR-7a-5p, mmu-miR-135a-5p, mmu-miR-3068-5p, mmu-miR-470-5p, mmu-miR-376c-3p, mmu-miR-129-2-3p, mmu-miR-335-3p, mmu-miR-3961, mmu-miR-668-3p, mmu-miR-222-3p,
mmu-miR-128-3p, mmu-miR-3471, mmu-miR-3473b, mmu-miR-363-5p, mmu-let-7e-5p, mmu-miR-27a-3p, mmu-miR-122-5p, mmu-miR-135b-5p, mmu-miR-185-5p, mmu-miR-3470b, mmu-miR-804
